Organism: Homo sapiens
Source: miEAA, miRPathDB GO Cellular component mature

microRNAs (213):
hsa-let-7a-2-3p, hsa-let-7a-3p, hsa-let-7b-3p, hsa-let-7c-5p, hsa-let-7f-1-3p, hsa-let-7f-2-3p, hsa-let-7g-3p, hsa-miR-100-5p, hsa-miR-101-3p, hsa-miR-106b-5p, hsa-miR-107, hsa-miR-10a-3p, hsa-miR-1179, hsa-miR-1181, hsa-miR-1185-1-3p, hsa-miR-1185-2-3p, hsa-miR-1246, hsa-miR-1257, hsa-miR-126-5p, hsa-miR-1277-5p, hsa-miR-130a-3p, hsa-miR-130b-3p, hsa-miR-135a-5p, hsa-miR-135b-5p, hsa-miR-138-5p,
hsa-miR-139-3p, hsa-miR-141-3p, hsa-miR-144-3p, hsa-miR-145-5p, hsa-miR-146a-3p, hsa-miR-153-5p, hsa-miR-155-5p, hsa-miR-17-5p, hsa-miR-181a-5p, hsa-miR-181b-5p, hsa-miR-181c-5p, hsa-miR-181d-5p, hsa-miR-1825, hsa-miR-183-3p, hsa-miR-185-5p, hsa-miR-186-5p, hsa-miR-18a-5p, hsa-miR-190a-3p, hsa-miR-196b-5p, hsa-miR-199a-5p, hsa-miR-199b-5p, hsa-miR-19a-3p, hsa-miR-19b-3p, hsa-miR-200a-3p, hsa-miR-200a-5p,
hsa-miR-200b-3p, hsa-miR-200b-5p, hsa-miR-200c-3p, hsa-miR-202-3p, hsa-miR-203a-3p, hsa-miR-204-5p, hsa-miR-2052, hsa-miR-206, hsa-miR-20a-5p, hsa-miR-20b-5p, hsa-miR-211-5p, hsa-miR-2110, hsa-miR-212-3p, hsa-miR-215-5p, hsa-miR-218-2-3p, hsa-miR-22-3p, hsa-miR-221-3p, hsa-miR-223-3p, hsa-miR-2277-5p, hsa-miR-23a-3p, hsa-miR-25-3p, hsa-miR-26a-5p, hsa-miR-27a-3p, hsa-miR-27b-3p, hsa-miR-296-3p,
hsa-miR-29b-2-5p, hsa-miR-29b-3p, hsa-miR-300, hsa-miR-301a-5p, hsa-miR-301b-5p, hsa-miR-30b-5p, hsa-miR-30c-5p, hsa-miR-31-5p, hsa-miR-3117-3p, hsa-miR-3162-3p, hsa-miR-3179, hsa-miR-320e, hsa-miR-324-5p, hsa-miR-329-5p, hsa-miR-335-3p, hsa-miR-33b-3p, hsa-miR-34a-5p, hsa-miR-3613-3p, hsa-miR-363-3p, hsa-miR-367-3p, hsa-miR-3685, hsa-miR-3692-3p, hsa-miR-376a-3p, hsa-miR-376b-3p, hsa-miR-378a-3p,
hsa-miR-381-3p, hsa-miR-3921, hsa-miR-3924, hsa-miR-3925-3p, hsa-miR-410-3p, hsa-miR-4262, hsa-miR-4271, hsa-miR-4278, hsa-miR-4302, hsa-miR-4325, hsa-miR-4327, hsa-miR-4452, hsa-miR-4467, hsa-miR-4504, hsa-miR-4653-5p, hsa-miR-4666a-3p, hsa-miR-4666b, hsa-miR-4668-5p, hsa-miR-4712-5p, hsa-miR-4713-5p, hsa-miR-4725-3p, hsa-miR-4762-5p, hsa-miR-4768-3p, hsa-miR-4768-5p, hsa-miR-4778-5p,
hsa-miR-4795-3p, hsa-miR-4798-5p, hsa-miR-4802-5p, hsa-miR-483-5p, hsa-miR-485-3p, hsa-miR-490-3p, hsa-miR-494-3p, hsa-miR-5011-5p, hsa-miR-510-5p, hsa-miR-513a-5p, hsa-miR-515-5p, hsa-miR-519a-3p, hsa-miR-519c-3p, hsa-miR-519d-3p, hsa-miR-519e-5p, hsa-miR-520d-5p, hsa-miR-524-5p, hsa-miR-541-3p, hsa-miR-548aa, hsa-miR-548ac, hsa-miR-548ae-3p, hsa-miR-548ah-3p, hsa-miR-548aj-3p, hsa-miR-548am-3p, hsa-miR-548ap-3p,
hsa-miR-548aq-3p, hsa-miR-548as-3p, hsa-miR-548at-3p, hsa-miR-548at-5p, hsa-miR-548av-3p, hsa-miR-548ay-3p, hsa-miR-548az-5p, hsa-miR-548bb-3p, hsa-miR-548c-3p, hsa-miR-548d-3p, hsa-miR-548h-3p, hsa-miR-548l, hsa-miR-548n, hsa-miR-548t-3p, hsa-miR-548t-5p, hsa-miR-548x-3p, hsa-miR-548z, hsa-miR-555, hsa-miR-5571-5p, hsa-miR-5681b, hsa-miR-5692a, hsa-miR-5701, hsa-miR-574-5p, hsa-miR-584-5p, hsa-miR-605-5p,
hsa-miR-6083, hsa-miR-618, hsa-miR-619-3p, hsa-miR-624-3p, hsa-miR-629-3p, hsa-miR-629-5p, hsa-miR-6512-5p, hsa-miR-654-5p, hsa-miR-656-3p, hsa-miR-663a, hsa-miR-6731-5p, hsa-miR-675-3p, hsa-miR-6777-5p, hsa-miR-6780b-5p, hsa-miR-6786-3p, hsa-miR-6809-3p, hsa-miR-6814-3p, hsa-miR-6816-5p, hsa-miR-6820-5p, hsa-miR-6826-5p, hsa-miR-6830-5p, hsa-miR-6832-3p, hsa-miR-6833-3p, hsa-miR-6845-3p, hsa-miR-6867-5p,
hsa-miR-6872-5p, hsa-miR-6873-3p, hsa-miR-6878-5p, hsa-miR-6889-5p, hsa-miR-758-5p, hsa-miR-766-3p, hsa-miR-770-5p, hsa-miR-7844-5p, hsa-miR-8085, hsa-miR-9-5p, hsa-miR-92a-1-5p, hsa-miR-93-5p, hsa-miR-98-3p

microRNA set: nuclear chromosome
